Disease: molybdenum cofactor deficiency type B
Species: Rattus norvegicus
Database: Rat Genome Database disease ontology annotations
Description: A molybdenum cofactor deficiency that has material basis in homozygous or compound heterozygous mutation in the MOCS2 gene on chromosome 5q11.
Identifier: DOID:0111163
Synonyms: combined deficiency of sulfite oxidase, xanthine dehydrogenase and aldehyde oxidase type B; MOCODB; MOCODB1; MOCOD type B; MOCS2-RELATED CONDITION; MOLYBDENUM COFACTOR DEFICIENCY B1
Parent terms: is a molybdenum cofactor deficiency
Evidence codes: ISO sequence orthology; ISS sequence or structural similarity

Genes annotated directly (2):
- Mocs1 (molybdenum cofactor synthesis 1): ISO from ClinVar PMID:25741868
- Mocs2 (molybdenum cofactor synthesis 2): ISO from CTD; ISO from OMIM; ISO from ClinVar PMID:10053004; 1 more
